# GO0032587 ruffle membrane

Organism: Rattus norvegicus
Source: miEAA, miRWalk GO mature

microRNAs (6):
- rno-miR-124-3p
- rno-miR-21-5p
- rno-miR-293-5p
- rno-miR-29b-3p
- rno-miR-29c-3p
- rno-miR-338-3p
